Fetal and neonatal alloimmune thrombocytopenia
Homo sapiens, Enrichr library Rare Diseases AutoRIF ARCHS4 Predictions

Set type: genes associated with a disease
Resource: https://amp.pharm.mssm.edu/geneshot/

Genes (200):
MPEG1, CSF1R, RAB5C, SLC38A10, FCGRT, AP5B1, TPP1, LAPTM5, RHOG, THEMIS2, MAP3K3, EML3, CD4, GRK2, LILRB2, ANXA11, OSCAR, GAK, TBC1D2B, SLC66A2, ITGAX, NLRC5, CTSH, GRN, LAP3,
IRF9, LGALS9, STX11, EHD1, PACSIN2, NADK, TBXAS1, UNC93B1, TSPAN33, TAP1, DNM2, MAN2B1, CYTH1, STK40, MAPKAPK2, PTK2B, TNFRSF1B, CYTH4, SH3BP1, HLA-DMB, IL13RA1, PSAP, KHNYN, MOGS, TMEM140,
PPP1R18, IFI30, TNFRSF14, ZYX, PARP10, HLA-B, MOB3C, NCF2, SQOR, CTSS, SIPA1, H6PD, PRKCD, STAT3, NINJ1, HLA-E, PILRA, KLF13, ELF4, CD74, TAGLN2, TGFB1, IRF5, PLCB2, TPCN1,
TYK2, MAP2K3, TOM1, CHST15, TMBIM1, SDF4, WDR81, TYROBP, C1QB, CYBA, HLA-DMA, RELB, TCIRG1, HLA-DRB1, SUN2, DPP7, C1QC, UBA7, CTSA, NCOA4, CAPZB, ISY1-RAB43, TNFSF13, TNIP1, WAS,
RAPGEF1, LSP1, TNFRSF1A, NUCB1, PARP14, PLEKHM2, TRIM25, PLEKHO1, MAP3K11, CLCN7, ARAP1, IL10RA, WDTC1, SYK, RXRA, HLA-DPB1, FCER1G, OGFR, CSK, VASP, MYO9B, EFHD2, KCNQ1, GMIP, CREG1,
GRINA, STAT5A, MINK1, SIRPA, UNC13D, TGOLN2, TEP1, RPS6KA1, STOM, HCK, ERAP1, PLXND1, NCKAP1L, PLEKHO2, GNAI2, SIGLEC9, TICAM1, FERMT3, STAT6, SECTM1, HLA-DRB3, CD68, NBEAL2, PPP6R1, WDR1,
TLN1, APOBR, SBNO2, ARHGEF2, RIN3, SLC15A3, ARPC1B, ADAM8, LAMP1, EHBP1L1, ARHGAP27, FURIN, NFKB2, TFEB, ABCD1, MPP1, MVP, MYO1G, WIPF1, GPSM3, PML, USF2, CTSZ, TYMP, HCLS1,
TGFBR2, HLA-DPA1, PNPLA6, BCL3, ARSA, LYN, PTPN6, MGAT1, FBRS, GBP2, SPI1, LRP10, STXBP2, HLA-DQB1, TMEM127, SIGLEC1, PIK3R5, MYD88, HLA-A, EMILIN2, ARHGAP4, CTDSP1, GAA, IL4R, NPL
